Gene list: positive regulation of mitotic cell cycle phase transition (GO:1901992)
Species: Caenorhabditis elegans
Database: WormEnrichr library Coexpression Predicted GO Biological Process 2018
Set type: genes predicted for the term from their co-expression with genes already linked to it

Genes (40):
- pen-2 (Gamma-secretase subunit pen-2)
- rpa-2 (Replication protein A C-terminal domain-containing protein)
- cyb-1 (G2/mitotic-specific cyclin-B1)
- cdl-1 (Histone RNA hairpin-binding protein)
- mrg-1 (Mortality factor related protein 1)
- ced-4 (Cell death protein 4)
- tba-1 (Tubulin alpha chain)
- hcp-6 (Condensin-2 complex subunit hcp-6)
- crn-1 (Flap endonuclease 1)
- sam-4 (BLOC-1-related complex subunit 5)
- pig-1 (Maternal embryonic leucine zipper kinase)
- rsp-6 (putative splicing factor, arginine/serine-rich 6)
- mis-12 (uncharacterized protein)
- cks-1 (Cyclin-dependent kinases regulatory subunit)
- mcm-7 (DNA replication licensing factor MCM7)
- rsp-2 (putative splicing factor, arginine/serine-rich 2)
- dpff-1 (Zinc finger protein dpff-1)
- zen-4 (Kinesin-like protein)
- pap-1 (Poly(A) polymerase)
- npp-18 (Nucleoporin SEH1)
- pola-1 (DNA polymerase)
- ung-1 (Uracil-DNA glycosylase)
- dscc-1 (Sister chromatid cohesion protein DCC1)
- set-1 (Histone-lysine N-methyltransferase set-1;SET domain-containing protein)
- cdk-1 (Cyclin-dependent kinase 1)
- brc-1 (Breast cancer type 1 susceptibility protein homolog;RING-type E3 ubiquitin transferase BRCA1)
- lin-53 (putative histone-binding protein lin-53)
- kbp-2 (Mediator of RNA polymerase II transcription subunit 21)
- mdf-2 (HORMA domain-containing protein;Mitotic spindle assembly checkpoint protein MAD2A)
- kle-2 (Condensin-2 complex subunit kle-2)
- lin-54 (CRC domain-containing protein;Protein lin-54)
- act-2 (Actin-2)
- cyk-4 (Rac GTPase-activating protein 1)
- hel-1 (Spliceosome RNA helicase DDX39B homolog)
- mei-1 (Meiotic spindle formation protein mei-1)
- rfc-3 (Replication factor C subunit 3)
- pbrm-1 (Bromo domain-containing protein;HMG box domain-containing protein)
- pcn-1 (Proliferating cell nuclear antigen)
- bub-3 (Mitotic checkpoint protein bub-3)
- gfl-1 (YEATS domain-containing protein)
